Transcription factor: ZNF728 (zinc finger protein 728)
Species: Homo sapiens
Database: ChEA3 tissue library, hematopoietic
Content: genes co-expressed with the factor in samples of this tissue

Co-expressed genes (300):
KLHDC9, FAM8A5P, SLC25A51P2, CDY18P, WDR95P, RP1-241P17.7, FTLP14, OR7E55P, OR7E158P, AC105443.2, RP5-1116H23.1, MRPS36P3, INTS8, ELOCP30, RP11-288C17.3, CRADD, CTD-2012J19.1, DPPA3P3, BSN, ADH5P2, BOLA3P3, HSPD1P5, RP11-460N20.3, LACTBL1, AK8,
CYP3A7-CYP3A51P, RP11-15P13.1, RP11-893G17.4, CTAGE10P, IL36RN, TRIM44, CA9, NACAP7, PLAC1, QRSL1P2, GOLGA8H, SAXO2, RP11-20I20.1, RP11-343C2.10, PRAC1, LRRC61, RP11-80I15.1, IL18BP, CIBAR1P1, CTAGE16P, NRADDP, AMH, HSPE1P9, ZNF226, RP11-331F4.1,
MALT1, SLC25A20, QRSL1, RC3H2, DUXAP3, HMGN2P27, DCLK3, RP11-366M4.11, CCR9, ZNF197, GOLGA8IP, TMEM14DP, TINAG, CR848007.5, UNC45A, DAP, DYNC1I2P1, AC062016.3, C1DP4, CR769776.3, RP11-643A5.1, RPS26P24, KRT18P1, SMC6, RP11-421N8.1,
F8, SERPINA6, CXorf65, SSBP2, GOLGA8K, E2F6P3, SULT1C2P2, RP1-20N2.7, CIBAR1, RBM12B, RP11-212F11.1, RP11-534L6.3, RPSAP65, RP11-321E8.8, RP11-510I21.1, KLF17P2, OR10A3, CIB4, MLKL, ZFP3, ATL2, MFSD8, TRIM60P14, SLC38A2, ZNF423,
TPTE2P5, NUDCD3, ABRAXAS1, DDI2, RP11-419M24.5, EXO5, CCDC73, AC104306.1, AC004967.7, RPL32P29, RFX5, NUP42, CTD-3233P19.7, RP11-479O9.3, PGAM4P2, OR4K11P, PPATP1, CDK7P1, AC079907.1, BDP1P, ZNF137P, RP11-142I2.1, OR10G9, MTND2P11, ZNF732,
TARBP2, EIF2S2P2, MGAT5, UGT2B25P, AKR1C7P, OR2B6, KB-1562D12.2, LIN9, VRK2, PALM2AKAP2, UTP20, RP13-36G14.3, RP11-346J10.3, FBXL5, RP1-95L4.4, HHIP, LA16C-60G3.5, ARHGEF39, ZNF770, RP11-320L11.2, CHIAP2, RP11-188P8.3, RP3-432I18.1, SPIN2A, ULK2,
RP11-411B10.4, AC011295.1, RP11-432M8.18, ASPSCR1, MRPL55, AC007563.4, ELOA, DNTT, AC016629.7, GMPPB, SLC38A7, RP11-578F21.3, MTMR2, RP13-1056D16.2, MCHR2, IQUB, RPL13AP23, CCL25, TMEM209, NCAPGP2, RP11-417B4.3, MRPS36P1, LEF1, NUDT7, POP1,
ZMAT1, TBC1D5, EIF5AP2, AP1AR, SLC25A13, LRRC41, AC005255.3, MTCYBP8, CHCHD1, USF1P1, LYPLAL1, RP11-408P14.1, NCKAP5L, TSR1, SLC67A2, BRIX1, PHF20L1, CDK18, AARSD1, ELOCP21, CCDC117, PPP1R3D, DHX9P1, RP1-261G23.4, UPK1B,
RP11-478C6.5, AC007568.1, TTC17, ACADM, RFTN2, GAPDHP45, DTL, NDUFB3, RP11-428P16.3, IFT27, ST18, PEBP4, RNF217, PYROXD1, AC079922.2, TRBV7-6, HNRNPCL4, EEF1AKMT1, ZNF442, RPS21P4, P4HA2, RP11-45P22.2, CWF19L2, COQ4, TDP2,
CCNE1, H2BW2, AC006116.13, OR10X1, RP11-10F11.2, RRAGB, RP11-516A11.1, SH3GL1P3, FBXO24, CCDC12, RCCD1, GNPDA2, FDPSP6, OTUD7A, SYNGR1, BLNK, C1GALT1C1, SWI5, PSMA2P3, ZNF430, SLC30A5, DPP6, JADE1, KCNK4, ADH5P4,
TTC5, PLA2G10, PAG1, LIPC, NDFIP2, RPL32P34, KEL, CRNKL1, CTD-2285G11.1, AL031664.1, CD24P4, RPL30P14, RP11-301G21.1, OR7E66P, DFFA, AADACP1, SEC14L4, RAD17P2, RP11-360D2.2, MRFAP1L1, MTCO3P5, CNBD2, TMEM222, VPS52, CDC37L1,
TMEM39A, ZCCHC7, DHRS7, ARSF, KCTD2, RP11-453N18.1, CXADR, MRPL45, RP1-206D15.5, ZNF209P, PGK1P2, PCDHGA8, FARSB, ADK, MED20, PIMREG, GFOD3P, OR2B2, AC007881.4, H3P36, LRRC3B, MIA2, DDHD1, RP11-95I19.1, KIAA1614
